# hepatorenal syndrome

Organism: Homo sapiens
Source: Rat Genome Database disease ontology annotations
Evidence codes: EXP inferred from experiment; ISO sequence orthology

An acute kidney failure that is characterized by severe renal vasoconstriction.

Genes annotated directly (5):
- EDN1 (endothelin 1): EXP from CTD PMID:7967349
- SOD1 (superoxide dismutase 1): ISO PMID:15531919
- HMOX1 (heme oxygenase 1): EXP from CTD PMID:21253390
- TNF (tumor necrosis factor): ISO PMID:18093430
- TLR4 (toll like receptor 4): ISO PMID:18093430

Identifier: DOID:11823
Parent terms: is a syndrome; is a acute kidney failure; is a liver disease
